GO term: regulation of fungal-type cell wall biogenesis
Species: Candida tropicalis MYA-3404
Database: Gene Ontology annotations
Description: Any process that modulates the process in which a cell wall is synthesized, aggregates, and bonds together. The fungal-type cell wall contains beta-glucan and may contain chitin.
Identifier: GO:0032995
Parent terms: is a regulation of cellular component biogenesis; is a regulation of cell wall organization or biogenesis
Regulates: regulates fungal-type cell wall biogenesis
Aspect: biological process
Evidence codes: IEA electronic annotation

Genes annotated directly (3):
- SIR2 (Sir2p): acts upstream of or within, IEA
- CTRG_01910 (uncharacterized protein): acts upstream of or within, IEA
- CTRG_04036 (uncharacterized protein): acts upstream of or within, IEA
